Organism: Homo sapiens
Source: GTRD 20.06
Method: at least one ChIP-seq meta-cluster of the factor in the promoter, -1000 to +100 bp from the transcription start site

Bound genes (938):
AAR2 ABHD13 ABHD4 ABRAXAS2 AC005256.1 AC008572.1 AC008686.1 AC010327.5 AC010761.6 AC011445.2 AC011500.3 AC015849.2 AC022916.1 AC026471.4 AC078802.1 AC079305.1 AC091271.1 AC124067.1 AC132872.3 AC135048.3 AC142472.1 AC145285.3 AC233992.3 AC242426.2 AC242426.3
AC245014.3 AC254629.1 ACOT7 ADAP2 ADAT2 ADGRE2 ADGRV1 ADORA2A ADPGK ADPGK-AS1 ADRA1A AFG1L AGAP2 AGBL5 AGBL5-AS1 AGK AGK-DT AHCYL1 AIFM1 AJUBA AL031665.2 AL049780.2 AL138831.2 AL158211.3 AL358933.1
AL392046.1 ALDOA ALG10 ALG5 ALKBH3 ANAPC5 ANKRD13B ANKRD13D ANKRD40 ANKS3 ANO8 ANXA2R AP000769.2 AP001267.2 AP001267.4 AP3S2 AP4E1 AP4M1 APOM ARF5 ARHGAP1 ARHGAP45 ARHGEF1 ARHGEF12 ARHGEF16
ARID1A ARID4B ARID5B ARK2N ARL6IP1 ARPC3 ARPC5L ATF1 ATP13A4 ATP2B4 ATP5MF ATP5MF-PTCD1 ATP6V0E2 ATXN2L ATXN7L3 ATXN7L3-AS1 AURKAIP1 B3GALNT2 B4GALT7 BAG6 BANF1 BANP BAZ2A BCAN-AS2 BCAR3
BCKDHA BIRC2 BMS1 BMS1P4 BMS1P4-AGAP5 BNIP1 BRF2 BRWD1 BX255925.1 C10orf88 C12orf43 C12orf76 C17orf75 C19orf12 C19orf53 C1GALT1C1 C1orf50 CACNA1A CACNG8 CALM1 CAMKK1 CAPS2 CASC2 CASC3 CASP7
CASTOR3P CCAR2 CCDC107 CCDC137 CCDC167 CCDC59 CCDC77 CCDC88A CCDC97 CCNC CCNG2 CCNI CCNL1 CCT6A CD8A CDC123 CDC16 CDC42SE1 CDC50A CDC73 CDK1 CDK12 CDK5RAP1 CDKL3 CENPP
CENPU CEPT1 CFAP20 CFAP298 CFAP298-TCP10L CIZ1 CLPB CLTC CNIH3 COMMD2 COMMD4 COPS2 COPS7B COQ5 COQ8A COX16 CPSF1 CRHR1 CROCCP2 CTNNB1 CUEDC2 CUL4A CWC27 CWF19L1 CYB5R5
DALRD3 DCDC1 DCP1A DDIT3 DDX1 DDX19A DDX19A-DT DDX49 DDX51 DDX55 DDX59 DGAT1 DGAT2 DHPS DHX16 DHX30 DHX33 DHX9 DIAPH1 DISC1 DMAC2L DMAP1 DNAH2 DNAJB12 DNAJC2
DNAJC24 DNAJC25 DNAJC25-GNG10 DNAJC28 DNM1 DOC2A DPP8 DPP9 DPY19L4 DRAM2 DRG2 DSTYK DTWD1 DTX3 DUS1L E2F6 ECHS1 EDC4 EEF1A1P23 EFCAB7 EIF1AD EIF2B3 EIF2D EIF3E EIF3F
EIF4G2 ELF1 ELOVL2-AS1 EME2 EML2 ENPP3 ENSG00000004866 ENSG00000100101 ENSG00000176124 ENSG00000181222 ENSG00000186301 ENSG00000188002 ENSG00000188280 ENSG00000198948 ENSG00000203441 ENSG00000213204 ENSG00000215154 ENSG00000224032 ENSG00000224157 ENSG00000225760 ENSG00000228624 ENSG00000229388 ENSG00000230021 ENSG00000230124 ENSG00000232298
ENSG00000232903 ENSG00000233511 ENSG00000244627 ENSG00000246250 ENSG00000250299 ENSG00000254732 ENSG00000254929 ENSG00000255508 ENSG00000255568 ENSG00000257808 ENSG00000258325 ENSG00000258457 ENSG00000258957 ENSG00000259132 ENSG00000259467 ENSG00000259522 ENSG00000259943 ENSG00000260173 ENSG00000260342 ENSG00000260927 ENSG00000262099 ENSG00000263934 ENSG00000263963 ENSG00000264148 ENSG00000264589
ENSG00000264659 ENSG00000266865 ENSG00000267001 ENSG00000267140 ENSG00000267475 ENSG00000269590 ENSG00000269961 ENSG00000271040 ENSG00000272645 ENSG00000273345 ENSG00000273537 ENSG00000273596 ENSG00000273674 ENSG00000274430 ENSG00000275559 ENSG00000276089 ENSG00000276784 ENSG00000277108 ENSG00000277444 ENSG00000278050 ENSG00000278144 ENSG00000278952 ENSG00000279140 ENSG00000279329 ENSG00000279394
ENSG00000279407 ENSG00000279901 ENSG00000280222 ENSG00000282996 ENSG00000283580 EPCIP-AS1 EPOR EXD2 EXD3 EXOSC3 EXOSC8 EYA1 FAAH FAHD1 FAM133B FAM162A FAM227B FANCM FASTKD5 FBXO4 FBXW8 FCHSD2 FERRY3 FGF9 FGFBP3
FLNB FNBP1 FOXJ3 FOXM1 FRA10AC1 FUS GABPB2 GALK2 GAS5 GBA1 GEMIN7 GFI1B GFM2 GGPS1 GIN1 GLI1 GLUD1P3 GOLGA3 GPBP1L1 GPHRB GPR101 GRHL3 GRPEL2 GSTCD GSTO1
GTF2B GTF2H4 GTF3C3 GTF3C5 GTPBP3 GUCD1 H2BC26 H4C2 H4C8 HACD3 HAGH HDAC2 HDGF HECTD1 HELQ HEXIM1 HIPK4 HIRA HIVEP1 HMGB1 HMGXB3 HMGXB4 HNRNPA1 HNRNPH3 HOMER1
HSP90AB1 HTR3A ICE2 ID2 ID2-AS1 IDH3G IER5 IFT56 IFT74 IFTAP IGDCC4 IGHMBP2 IL15 ILF2 IMP3 ING1 INKA2 INO80C INTS12 INTS14 INTS2 INTS5 INTS6 INTS6-AS1 IPO4
IRX6 IST1 ISY1 ISY1-RAB43 ITFG2-AS1 ITGA3 ITGB3BP ITSN1 JMJD4 JOSD1 JPX JRK KANSL1 KANSL1-AS1 KANSL3 KBTBD4 KCTD10 KCTD2 KCTD3 KCTD5 KDELR1 KDM3A KDM3B KDM5A KDM5C
KIAA0408 KIAA0586 KLHDC9 KLHL20 KMT2A KMT5B KRABD3 KRR1 LACTB2-AS1 LANCL2 LAS1L LIFR LIFR-AS1 LIG4 LINC00240 LINC01168 LINC01359 LINC01547 LINC01569 LINC01775 LINC02593 LOC100506405 LOC100507250 LOC101928053 LOC105372480
LOC124903629 LOC124903667 LOC127814295 LRP5L LRRC37A5P LRRC49 LSG1 LZIC LZTS3 MALAT1 MAN2C1 MAP3K3 MAPK3 MAPT-IT1 MARK4 MBD6 MBL1P MBTPS2 MCEE MCF2L MCF2L2 MCM7 MDFIC MED18 MED22
MED23 MED4 MESD METAP2 Metazoa_SRP METTL15 METTL25 METTL9 MIR1302-3 MIR4519 MIR4521 MIR4674 MIR548AW MIR6068 MIR6731 MIR762HG MISFA MITD1 MIX23 MKRN2 MLEC MMADHC-DT MOCS2 MOCS2-DT MOK
MPHOSPH10 MPLKIP MPP2 MROH2A MRPL16 MRPL21 MRPL3 MRPL30 MRPL39 MRPL40 MRPL44 MRPL48 MRPL58 MRPL9 MRPS18C MRPS2 MRPS31 MRPS31P5 MRPS34 MT-CYB MT-TH MT-TL2 MT-TS2 MTCO3P12 MTERF4
MTF2 MTIF2 MTMR9 MTND5P11 MTOR MTR MUS81 MVK MYOF NAGA NAGLU NALT1 NAPEPLD NCAM1 NCAM1-AS2 NCEH1 NDUFA12 NDUFAF1 NDUFAF3 NDUFC2 NDUFC2-KCTD14 NDUFS3 NDUFS7 NEAT1 NEK8
NEK9 NFE2L2 NHLRC3 NIF3L1 NISCH NKAP NKAPD1 NKAPP1 NKIRAS1 NKX2-1 NME1 NME1-NME2 NMNAT1 NOC4L NOL12 NOL8 NOP16 NOSIP NOTCH1 NOXA1 NPLOC4 NR0B2 NR1H2 NR2F1-AS1 NR5A1
NRSN2 NRSN2-AS1 NSA2 NSFL1C NSL1 NUCB1 NUDT15 NUDT19 NUDT5 NUF2 NUP107 NVL OAZ3 OGT OPA1 OSBPL7 OTUB2 OTUD7B P2RX6 PAFAH2 PARL PARP6 PAXBP1 PCID2 PCLAF
PCYT1A PDE4A PDE6D PEMT PEX13 PEX3 PEX5 PFN2 PHACTR4 PHIP PIAS3 PICART1 PIERCE1 PIGL PIH1D2 PITHD1 PKNOX1 PLAA PLEKHG5 PLEKHM3 PLXDC1 PMF1 PMF1-BGLAP POFUT3 POLDIP3
POLG POLG-DT POLR3B POLR3E PPARD PPCS PPIL3 PPIP5K2 PPP1R35-AS1 PPP6R1 PRKAB2 PROSER1 PRPF18 PRPF31 PRPSAP1 PRRG2 PSCA PSMB3 PSMC2 PSMD3 PSME3IP1 PSMF1 PSPH PSTK PTCD1
PTCH1 PTGES3 PTMA PTPN11 PUS10 R3HDM2 RAB11A RAB11FIP2 RAB13 RAB18 RAD51AP1 RAD52 RASD2 RASGEF1B RBBP5 RBFOX2 RBL1 RBM28 RBSN RCAN1 RCOR3 RDH14 REEP5 RERE REXO4
RFC3 RGS5 RHNO1 RHOT2 RMP24P1 RMRP RNA5SP212 RNF10 RNF103 RNU12 RNU5A-1 RNU5B-1 RNU6-573P RNU7-27P RNVU1-14 RNVU1-27 RNVU1-34 RORA-AS1 RPL15 RPL22L1 RPL29 RPL36 RPL37 RPL38 RPL41
RPL5 RPL6 RPL7A RPS15A RPS18 RPS4X RPS7 RPS8 RPSAP31 RRP15 RTTN RUNDC3B RUVBL1 S100PBP SAMD4B SAR1B SBDSP1 SEC13 SEC22B SELENOH SEPTIN7P13 SERP1 SETD1A SF3A3 SFT2D2
SHLD3 SLC10A7 SLC24A1 SLC25A21 SLC25A23 SLC33A1 SLC39A11 SLC39A3 SLC44A1 SLC4A1AP SLCO5A1 SLCO5A1-AS1 SLFN11 SLFN5 SLMAP SLX9 SMARCD2 SMG5 SMG7 SMG7-AS1 SMG8 SMO SNAP47 SNHG12 SNHG29
SNHG5 SNHG7 SNORA13 SNORA16A SNORD118 SNORD46 SNORD49A SNORD55 SNRNP35 SNRPB SNRPD3 SNUPN SOD2 SPEF2 SPRED1 SREK1IP1 SRP72P2 SRP9 SRRM3 SSBP1 SSBP2 SSR4 ST7-OT4 STAT3 STAT6
STEAP2 STEAP2-AS1 STMP1 STOML2 STT3B STX16 STX16-NPEPL1 STX18 STX18-AS1 STX6 SUGCT SUPT3H SUPT7L TAB3 TACO1 TADA1 TAF12 TAF15 TAFAZZIN TARS2 TATDN3 TBC1D19 TBL1X TCF3 TCTN3
TEFM TF TFPT TGIF1 TGS1 THAP10 TIAL1 TICRR TIMM9 TIPIN TKT TLCD1 TLCD3B TLE2 TM9SF2 TMED1 TMEM101 TMEM11 TMEM213 TMEM242 TMEM248 TMEM30A-DT TMEM41A TMEM63A TMEM68
TMEM69 TMEM79 TNNC1 TNPO3 TOB2 TOP3B TPI1P2 TRAM1 TRAPPC13 TRBV13 TRDMT1 TRIM2 TRIM23 TRIP4 TRMT61B TRUB1 TSC1 TSC22D4 TSEN15 TSFM TSLIG3B TSPAN10 TSPAN31 TTC4 TULP3
TUT1 TVP23B UAP1 UBB UBE2B UBE3B UBOX5 UEVLD UNC5B UQCC6 USP30 USPL1 UTP3 VARS2 VPS13B VPS13B-DT VPS25 VPS45 VPS50 VPS51 VPS52 VPS72 VTRNA1-3 VWA8 VWA8-AS1
WDR11 WDR11-DT WDR24 WDR26 WDR36 WDR47 WDR62 WDR70 WDR83 WDR83OS WEE2-AS1 WNT5A WTAP YAP1 YAP1-DT YARS1 Z93241.1 ZBED8L ZBTB35 ZBTB37 ZBTB4 ZBTB40 ZBTB45 ZC3H6 ZC3HC1
ZEB2 ZEB2-AS1 ZER1 ZFYVE9 ZKSCAN2 ZMPSTE24 ZMYND12 ZNF165 ZNF205 ZNF213-AS1 ZNF221 ZNF233 ZNF282 ZNF3 ZNF302 ZNF331 ZNF391 ZNF408 ZNF433 ZNF433-AS1 ZNF461 ZNF569 ZNF570 ZNF579 ZNF580
ZNF581 ZNF609 ZNF616 ZNF689 ZNF704 ZNF770 ZNF771 ZNF775 ZNF821 ZNF827 ZSCAN16-AS1 ZSCAN25 ZSCAN9

Factor: GLI4 (GLI family zinc finger 4)
